Organism: Homo sapiens
Source: Gene Ontology annotations
Aspect: molecular function
Evidence codes: IBA biological aspect of ancestor; IDA direct assay; IEA electronic annotation

Genes annotated directly (2):
- PCYOX1L: enables, IDA PMID:39322016; IEA; IBA
- PCYOX1: enables, IDA PMID:10585463; IDA PMID:11078725; IDA PMID:12186880; IEA; 1 more

GO term: prenylcysteine oxidase activity
Catalysis of the reaction: S-prenyl-L-cysteine + O2 + H2O = a prenal + L-cysteine + H2O2.
Identifier: GO:0001735
Parent terms: is a oxidoreductase activity, acting on a sulfur group of donors, oxygen as acceptor
Child terms with annotated genes: farnesylcysteine lyase activity (2)
